microRNA: rno-miR-503-3p
Species: Rattus norvegicus
Database: miRDB v6.0
Method: targets predicted by MirTarget, scored from 50 to 100; a score above 80 is most likely real

Predicted targets, score 80 to 90 (32):
Ankrd55, Ark2n, Atad1, B3galt2, Cbx3, Ccar1, Ccdc112, Ccnt2, Cyp26b1, Dnaaf11, Dnajc19, Dram1, Fgr, Gramd2b, Lrrc59, Mgat2, Msrb2, Mtf2, Nars1, Polr2j, Polr2k, Ptprr, Rasgrp3, Rbm34, Rfk,
Scn3a, Sh3bgr, Spart, Suv39h2, Syt5, Tmem200a, Zdhhc12

Predicted targets, score 90 to 100 (5):
Ankrd12, Arf4, Atp5mk, Ptbp3, Steep1
